Organism: Homo sapiens
Source: Enrichr library GTEx Tissues V8 2023
Set type: genes expressed above or below average in a tissue or tissue sample
Resource: https://gtexportal.org/home/

Up-regulated or higher (100):
- SERPINA7 (serpin family A member 7)
- GLYATL1 (glycine-N-acyltransferase like 1)
- UGT1A6 (UDP glucuronosyltransferase family 1 member A6)
- CYP2C8 (cytochrome P450 family 2 subfamily C member 8)
- FGG (fibrinogen gamma chain)
- SLC2A2 (solute carrier family 2 member 2)
- ABCB11 (ATP binding cassette subfamily B member 11)
- UGT1A1 (UDP glucuronosyltransferase family 1 member A1)
- CYP3A7 (cytochrome P450 family 3 subfamily A member 7)
- TDO2 (tryptophan 2,3-dioxygenase)
- CFHR1 (complement factor H related 1)
- DPYS (dihydropyrimidinase)
- SLC10A1 (solute carrier family 10 member 1)
- SLC27A2 (solute carrier family 27 member 2)
- ACSM2B (acyl-CoA synthetase medium chain family member 2B)
- PIPOX (pipecolic acid and sarcosine oxidase)
- F11 (coagulation factor XI)
- FGL1 (fibrinogen like 1)
- AKR1C4 (aldo-keto reductase family 1 member C4)
- NPC1L1 (NPC1 like intracellular cholesterol transporter 1)
- ACAA2 (acetyl-CoA acyltransferase 2)
- ACOT12 (acyl-CoA thioesterase 12)
- PTGR1 (prostaglandin reductase 1)
- SLC22A9 (solute carrier family 22 member 9)
- ABCC2 (ATP binding cassette subfamily C member 2)
- TTPA (alpha tocopherol transfer protein)
- SMLR1 (small leucine rich protein 1)
- SAA4 (serum amyloid A4, constitutive)
- UGT1A4 (UDP glucuronosyltransferase family 1 member A4)
- CYP2A6 (cytochrome P450 family 2 subfamily A member 6)
- LPA (lipoprotein(a))
- CYP2B6 (cytochrome P450 family 2 subfamily B member 6)
- ANG (angiogenin)
- AGMO (alkylglycerol monooxygenase)
- ORM1 (orosomucoid 1)
- HP (haptoglobin)
- CFHR4 (complement factor H related 4)
- C9 (complement C9)
- UGT2B4 (UDP glucuronosyltransferase family 2 member B4)
- F5 (coagulation factor V)
- CYP2C19 (cytochrome P450 family 2 subfamily C member 19)
- ABCG8 (ATP binding cassette subfamily G member 8)
- SPP2 (secreted phosphoprotein 2)
- AKR1D1 (aldo-keto reductase family 1 member D1)
- CFI (complement factor I)
- SCP2 (sterol carrier protein 2)
- CYP2C18 (cytochrome P450 family 2 subfamily C member 18)
- CYP8B1 (cytochrome P450 family 8 subfamily B member 1)
- SERPINC1 (serpin family C member 1)
- ALB (albumin)
- PZP (PZP alpha-2-macroglobulin like)
- F13B (coagulation factor XIII B chain)
- NAT2 (N-acetyltransferase 2)
- TM4SF4 (transmembrane 4 L six family member 4)
- CFHR5 (complement factor H related 5)
- FGB (fibrinogen beta chain)
- CYP3A4 (cytochrome P450 family 3 subfamily A member 4)
- ABCB4 (ATP binding cassette subfamily B member 4)
- KNG1 (kininogen 1)
- CYP3A7-CYP3A51P (CYP3A7-CYP3A51P readthrough)
- GLTPD2 (glycolipid transfer protein domain containing 2)
- APOA5 (apolipoprotein A5)
- C6 (complement C6)
- GC (GC vitamin D binding protein)
- MAT1A (methionine adenosyltransferase 1A)
- CYP2A7 (cytochrome P450 family 2 subfamily A member 7)
- C4BPA (complement component 4 binding protein alpha)
- SERPINA10 (serpin family A member 10)
- AFM (afamin)
- UGT1A3 (UDP glucuronosyltransferase family 1 member A3)
- TM4SF5 (transmembrane 4 L six family member 5)
- HAO2 (hydroxyacid oxidase 2)
- SLCO1B1 (solute carrier organic anion transporter family member 1B1)
- FGA (fibrinogen alpha chain)
- HABP2 (hyaluronan binding protein 2)
- CLEC1B (C-type lectin domain family 1 member B)
- HAO1 (hydroxyacid oxidase 1)
- NUGGC (nuclear GTPase, germinal center associated)
- C5 (complement C5)
- EHHADH (enoyl-CoA hydratase and 3-hydroxyacyl CoA dehydrogenase)
- CES1 (carboxylesterase 1)
- INHBC (inhibin subunit beta C)
- CYP3A43 (cytochrome P450 family 3 subfamily A member 43)
- RBP4 (retinol binding protein 4)
- SLC16A13 (solute carrier family 16 member 13)
- AGT (angiotensinogen)
- SHMT1 (serine hydroxymethyltransferase 1)
- APOB (apolipoprotein B)
- ITIH2 (inter-alpha-trypsin inhibitor heavy chain 2)
- PON1 (paraoxonase 1)
- PLG (plasminogen)
- APOH (apolipoprotein H)
- CFHR2 (complement factor H related 2)
- ALDH8A1 (aldehyde dehydrogenase 8 family member A1)
- SULT2A1 (sulfotransferase family 2A member 1)
- CYP2E1 (cytochrome P450 family 2 subfamily E member 1)
- CPB2 (carboxypeptidase B2)
- CYP2C9 (cytochrome P450 family 2 subfamily C member 9)
- F9 (coagulation factor IX)
- HSD17B6 (hydroxysteroid 17-beta dehydrogenase 6)

Gene list: Liver Female 30-39
